Relations of Homo sapiens DRG1 in MSigDB transcription factor motif sets, through Pathway Commons

DRG1 has its expression controlled by CEBPG; FOXJ1; FOXL1; NR1H4; NRF1; PBX1; POU1F1; POU3F2; POU6F1; REPIN1.